c-Myc
Homo sapiens, Harmonizome dataset MotifMap Predicted Transcription Factor Targets

v-myc avian myelocytomatosis viral oncogene homolog. The protein encoded by this gene is a multifunctional, nuclear phosphoprotein that plays a role in cell cycle progression, apoptosis and cellular transformation. It functions as a transcription factor that regulates transcription of specific target genes. Mutations, overexpression, rearrangement and translocation of this gene have been associated with a variety of hematopoietic tumors, leukemias and lymphomas, including Burkitt lymphoma. There is evidence to show that alternative translation initiations from an upstream, in-frame non-AUG (CUG) and a downstream AUG start site result in the production of two isoforms with distinct N-termini. The synthesis of non-AUG initiated protein is suppressed in Burkitt's lymphomas, suggesting its importance in the normal function of this gene. [provided by RefSeq, Jul 2008] (NCBI Entrez Gene Database, 4609)

Set type: transcription factor
Association: target gene-transcription factor associations predicted using known transcription factor binding site motifs
Measurement: association by computational motif search

Genes (75):
ACADSB, ADGRA2, AKAP8L, ANKRD13B, BCL7A, BTK, C2CD4A, CD2, CENPF, CPLX3, CSK, DDX21, DDX42, DKC1, DPY19L3, DRAP1, DUSP23, EEF1B2, ELAVL4, FLAD1, FLNB, FOXK1, FOXN2, FOXO3, GFI1,
HDAC3, HOXB8, HSPA8, IER5L, IL34, IPO7, IQGAP2, LARP1, LINC02381, LRFN5, MAPRE1, MEST, MGME1, MIAT, MICAL2, MIR142, MIR2392, MIR3917, MIR4740, MIR762, MRPL40, NOP56, NOP58, NPM1, NUDC,
OPRD1, OTP, PA2G4, PPARGC1B, PRAM1, PRR7, PTMA, QTRT1, RANBP1, RPL10, SFXN2, SLC35A2, SLC49A4, SNORA26, TAF6L, TCOF1, TET2, THOP1, TOP1, TRIB1, UBXN10, USP15, ZBTB47, ZMIZ1, ZNF653
